GO term: cardiolipin synthase (CMP-forming) activity
Species: Sus scrofa
Database: Gene Ontology annotations
Description: Catalysis of the reaction: a CDP-1,2-diacyl-sn-glycerol + a 1,2-diacyl-sn-glycero-3-phospho-(1'-sn-glycerol) = a cardiolipin + CMP + H+.
Identifier: GO:0043337
Synonyms: CDP-diacylglycerol-phosphatidylglycerol phosphatidyltransferase activity
Parent terms: is a phosphatidyltransferase activity
Aspect: molecular function
Evidence codes: IBA biological aspect of ancestor; IEA electronic annotation

Genes annotated directly (1):
- CRLS1 (cardiolipin synthase 1): enables, IEA; IBA
